Gene list: GOBP_RIBOSOME_LOCALIZATION
Species: Homo sapiens
Database: MSigDB 2026.2.Hs, GO biological process
Description: ribosome localization
Exact source: GO:0033750

Members (15):
BUD23 EIF6 LSG1 LTV1 NMD3 NOP9 NPM1 NUP160 NUP88 RAN RBM10 RIOK2 RPS15 SDAD1 XPO1
